# JAK-IN-3

Organism: Homo sapiens
Source: Probes & Drugs

Targets (4):
- JAK1 (Janus kinase 1): biochemical pActivity 8.3
- JAK3 (Janus kinase 3): biochemical pActivity 8.52
- TYK2 (tyrosine kinase 2): biochemical pActivity 7.47
- JAK2 (Janus kinase 2): biochemical pActivity 7.16
